Organism: Mus musculus
Source: CellMarker 2.0
Tissue: Embryos
Condition: normal

Marker genes (2):
- Acta2 (actin alpha 2, smooth muscle, aorta): experiment (PMID 35021856)
- Tagln (transgelin): experiment (PMID 35021856)

Cell type: Smooth muscle cell, Embryos
Cell Ontology: CL:0000192
Papers: Single-Cell Transcriptome Analysis Reveals Embryonic Endothelial Heterogeneity at Spatiotemporal Level and Multifunctions of MicroRNA-126 in Mice. Arteriosclerosis, thrombosis, and vascular biology 2022 (PMID 35021856)
